Organism: Sus scrofa
Source: Gene Ontology annotations
Aspect: biological process
Evidence codes: IEA electronic annotation

Genes annotated directly (1):
- SCN4A (sodium voltage-gated channel alpha subunit 4): involved in, IEA

GO term: regulation of skeletal muscle contraction by action potential
Any action potential process that regulates skeletal muscle contraction.
Identifier: GO:0100001
Parent terms: is a action potential; is a regulation of skeletal muscle contraction
